Organism: Homo sapiens
Source: Enrichr library Rummagene signatures
Set type: gene sets mined from supplementary tables of open-access papers
Resource: https://rummagene.com/

Labelled down (312):
BRD2, BUD23, CAMK1D, CAMKK2, CAST, CC2D1A, CCNH, CD4, CDC34, CDC6, CDH13, CEBPA, CEBPD, CEBPG, CHD8, CHEK2, CILK1, CLPTM1, CRIP1, CRTC2, CRY2, CTDSP1, CTNND1, DAPK3, DDX6,
DNAJC2, DNM2, E2F1, E2F3, EBF1, EEF2, EGFR, EGLN2, EIF2AK3, EIF2AK4, EIF4G1, EIF5, ELP1, EP300, ERCC3, ERP29, ESR1, ETS1, EXOSC5, F2, F2RL1, FABP4, FBXW11, FGF10, FKBP8,
FZD5, G6PC1, GPRC5C, GSPT1, GTF2H4, H1-2, H2AC4, H2AC8, HAMP, HCFC1, HES6, HGS, HIF1A, HINT1, HIRA, HMG20B, HMGA1, HNRNPA0, HNRNPR, HNRNPUL1, HOXB2, HSBP1, HSF1, IGF2, ILK,
INO80E, INPPL1, IRAK1, IRF6, IRF7, JUN, KANK2, KAT5, KDM2A, KDM5C, KDM6A, KHSRP, KLF6, LANCL2, LEFTY1, LEPR, LGR4, LMNA, LSM14A, LTF, MACROH2A2, MAML1, MAP2K3, MAP3K5, MAVS,
MBTD1, MECP2, MED1, MED10, MED12, MED15, MED25, MED31, MEGF8, MET, MGRN1, MICAL2, MKKS, MN1, MNAT1, MNDA, MNT, MNX1, MORF4L1, MRTFA, MRTFB, MTA1, MTA2, MTG1, MYBBP1A,
MYBL2, NAA60, NCOA2, NEDD4L, NFE2L3, NFIA, NFKB2, NFKBIB, NFKBIL1, NFYC, NKX6-1, NME1-NME2, NME2, NME2P1, NOP2, NOS1, NPAS2, NPNT, NR2F2, NR2F6, NR5A2, NSD3, NUP85, OLIG1, ONECUT1,
ORC1, OTUD7B, OTX1, OVOL1, P2RY1, PATZ1, PAWR, PBX1, PCK1, PDPK1, PDPK2P, PIM1, PINK1, PIR, PIWIL2, PIWIL4, PKIG, PLA2G1B, PNRC1, POFUT1, POLD1, POLDIP3, POLR2H, POM121, POM121B,
POM121C, POU2AF1, POU6F2, PPRC1, PRDM16, PRKCSH, PRKD2, PRKDC, PROX1, PRR13, PSMB10, PTK2B, PTPA, PTPN22, PYHIN1, RAB27A, RAF1, RALY, RB1CC1, RBM14, RBM14-RBM4, RBM15B, RBM39, RBPJ, RBPMS2,
RBX1, REL, RGS2, RHOG, RLIM, RNF25, RPL7, RPL9, RPLP0, RPLP0P6, RPS2, RTF1, RUVBL2, S1PR1, SAFB2, SAMHD1, SATB1, SAV1, SCAP, SCYL1, SEC16B, SETD1B, SFPQ, SIX3, SLC9A1,
SMAD1, SMAD6, SMARCA2, SMARCD1, SMARCD3, SMG5, SMO, SMYD3, SNRNP70, SNRPA, SOX8, SPRED2, SRCAP, SRPK1, SRSF9, SSB, STAT1, STK16, STRAP, SUB1, SUPT5H, TADA3, TAF11, TAF15, TAF6,
TARBP2, TARS2, TBL1X, TBL1Y, TCEA3, TCF19, TCF3, TCF7L1, TEAD4, TET2, TFAM, TFE3, TGIF2, THRAP3, TICAM1, TIPARP, TNFRSF1B, TNFSF13, TNIP2, TOB2, TOP1, TP53INP1, TRABD, TRADD, TRAF7,
TRIB2, TRIM11, TRIM38, TRIM8, TSKU, TSPAN8, U2AF2, UBXN2A, USP16, USP21, VTN, WWC1, XRCC6, YAP1, ZBTB16, ZBTB22, ZBTB26, ZBTB45, ZBTB7A, ZFHX3, ZFP36, ZNF205, ZNF213, ZNF362, ZNF511,
ZNF513, ZNF524, ZNF592, ZNF655, ZNF664, ZNF704, ZNF710, ZNF768, ZNF775, ZSCAN21, ZXDA, ZXDB

Gene set: PMC6547541-13059 2019 1713 MOESM2 ESM.xlsx-PageRank DN-Unnamed 23
Study: PMC6547541
